ZNF76 (zinc finger protein 76) (part 1 of 2)
Homo sapiens, TFLink, small- and large-scale evidence

Targets (5204):
ZNF229, TMEM177, UQCC2, IGSF9, TENT5A, ITGB1, UBA6, LOC730098, SIPA1L3, FBXO48, TFAP4, CRNKL1, GPANK1, ACOX1, SLC4A1AP, POLR3C, RPL23, RPS8, TM9SF4, SRP9, ZDHHC6, SLC6A15, LAYN, GET4, ATP1B3,
PEMT, TNNT1, DEXI, TEX38, NPL, SHPRH, YTHDC1, DDX46, SKIC8, STK24, CHMP1A, ATF4, TRIM16, PIGP, ENC1, CUL2, DDX3X, CIRSR, EVC, HMGCR, NCAPD2, BDKRB2, CYP1A1, DNAJB13, TSEN15,
BBS12, PEX12, KCTD9, CDO1, SDE2, MRPL19, ZNF658, AZI2, WHAMM, LRRC45, TOR2A, ZNF518A, MDN1, COPS4, MARCHF5, ZBTB16, BRME1, LAS1L, C8orf44, NTPCR, GEMIN7, AHCYL1, KCNB1, ACTN3, PSAT1,
HSD17B6, SUPT4H1, AUP1, ST7L, TMEM263, FASTKD3, BICD2, UBE2A, NDUFB8, DST, KHDC4, ZNF226, POLR2D, SLC37A1, ASXL1, GABPA, MAD2L1BP, MARVELD1, MACROH2A1, TUBGCP6, ZDHHC13, IPO7, KLHL20, ZWINT, VPS72,
LYPD5, MKRN2, TNPO3, LRRC37B, SRSF5, RMC1, SETD6, DERL2, ALKBH3, ZNF282, RANBP10, PLEKHA4, TBC1D8B, IL4I1, NOL4L, RPS16, SEMA6A, CFAP410, PLAA, ADCY6, GRK4, ABHD14A-ACY1, SLX4IP, ATL3, ELMOD3,
KDM3A, EVI5, ANAPC2, GTPBP8, NDUFA13, ANKS1A, ZNF284, QNG1, SLC6A9, NDUFA11, REPS1, KCTD15, ACP2, BMS1, PAWR, PLCXD1, RPL30, CFL1, MUTYH, IQCH, PCNP, APPBP2, SCAMP2, SYNJ2BP-COX16, NUP214,
ZNF324, RTKN, PPP1R12C, ZNF416, C19orf47, KIF3C, SLC35H1, DYNC2H1, ZSCAN21, GIT2, DNAJC18, ISCA2, FEM1A, IWS1, CLCN3, GSDME, LGALS3BP, SYS1-DBNDD2, MCM3AP, YAE1, ID2, POLR2H, TMEM91, STIL, C1orf21,
ZNF207, TIPRL, RFNG, EXO1, AFMID, EIF2D, CCDC9, ARF1, RAD54L, PSMG1, SREK1IP1, HEMK1, COL18A1, TP53BP2, DNAJC11, ATPAF1, ABCB6, POLR3D, CENPS-CORT, MLF2, UQCRB, CRLS1, ARHGEF37, ORC4, ZDHHC5,
ATRX, KDM5C, NACC2, CANT1, GPATCH8, ZNF185, ARL10, CHST11, FAM185A, TARBP2, DPH7, NR1D1, APBA3, METAP2, INTS6, SLC9A8, EIF3D, MTHFR, SNRPD3, TNRC6B, CRY2, TICAM2, ZNF544, SGO2, RCAN3,
ALKBH8, ZNF668, CRBN, MED17, ZNF239, SUPT7L, PPP1R3E, SART3, FKBP1A, ZFP91, RBM39, POP1, SLC38A9, UBR1, ARHGEF12, RNF144B, DOCK4, PHC1, PCSK4, RARS1, ZNF12, MBD3, IFT25, MRPS16, FKBP4,
LHFPL5, TLX3, CHEK1, HNRNPH1, WASF2, RBM17, MIGA1, PHF13, AHCY, SLC25A6, GNB1L, ZNF81, SIGMAR1, XIAP, EXO5, DECR2, UBE2Q1, BACE1, ALOX5, TRIM56, VPS26A, ANKS3, CCDC191, SLC7A6OS, RIDA,
PHF3, ZNF790, RNF43, CDK1, UBL5, CWC15, SNRPF, SLMAP, SAFB, GART, SH2D4A, THTPA, FAM53C, CLTC, KIF2C, BBC3, AMPH, ZNF446, USP8, PTGER4, PSME3, MTMR2, ELOC, ZNF74, TRUB1,
STX6, ABI2, CEP44, MAGI2, TLCD1, DQX1, ERO1B, METTL2B, FTCDNL1, MYCBP2, PKIB, ACIN1, CDK5, VPS25, RNF113A, ZFP1, CDC5L, DTX3, MPRIP, CDK2, CFL2, SMG8, ATP6V0B, DNAJA1, PPIP5K2,
AGAP2, MNT, MAPK8IP3, ARAP1, MAML3, MARCHF3, TARDBP, PRH1, MFF, MICB, SART1, UBE4A, EIF2B1, MYL11, CLASP1, CAMKMT, SAC3D1, HSPA9, RNF10, ARPC4, ATP5MF-PTCD1, ZFAND1, HOXB7, PAXBP1, MICU2,
HERC3, HIRIP3, ZCCHC9, PSMD12, ING1, MIPEP, DCUN1D2, SETD1B, CLTA, ATPAF2, ENPP4, COX16, CDKN2D, MGAT1, KIF5C, TCP11L2, BRMS1L, TMEM106C, ZMYM6, SH3GLB1, ZNF358, HEXA, PEX10, HSPA14, HDAC7,
ZNF837, ELL3, THAP11, PCBP2, TCHP, LSM14A, AK1, TBP, MRPL30, NUDT3, ZDHHC17, WTAP, NFKBID, RSPH1, RECQL, ISL2, LSM5, COQ9, KASH5, PVALEF, COIL, CENPT, DNAAF8, ZNF227, CYB5D2,
ATAD2, SETDB2, TCF12, ZNF133, VPS35, CYB5B, TRIM14, RNFT2, ALG10B, CTR9, AFG1L, BRIX1, PNRC2, FDXR, GOLGB1, FAM234B, GUCD1, DDR1, LDAH, PA2G4, ZMIZ1, SETD1A, C9orf72, SCRN3, STMP1,
EIF3F, WDR11, THOC2, MTCH2, RAD9B, TWF1, ARPC4-TTLL3, RPS2, FRAT1, GABARAP, MIX23, MVK, TMEM170A, ZFP30, SPPL2B, TMEM143, EZH2, CCDC3, AP3M1, RPP30, TMC4, KLHDC9, GSTA4, FCSK, FAU,
FANCG, RAF1, PURB, TMEM260, RAD52, RNF19A, DMXL1, NECAP1, MKKS, SYNGAP1, CCDC15, FNTB, ZNF277, FBXW2, RFX1, SNRPC, EIF1B, SH2B1, MROH8, ATMIN, SNF8, ZNF717, PRKCH, ATP2A1, ATP5MF,
ZNF624, ABHD12, DCAF1, SLC40A1, ZFHX3, FAN1, SNX33, ABCD1, TRIM46, GEMIN6, ARF4, LHX2, TARS2, URGCP, CHPF2, ZNF219, IFT22, ZNF45, RANBP2, PPP2R3B, CCNK, PIM1, KLHDC10, OTUD4, TOGARAM1,
ANKRD13B, FBF1, METTL3, TMEM186, SNUPN, GPN1, PARP6, TRIM25, LSM3, NDUFB5, MRPS27, LUC7L3, BIRC6, MEF2D, FLAD1, GAS7, HDAC8, SLC25A29, TROAP, RBM6, TTC16, B4GALT1, SWT1, PIBF1, C17orf58,
JUN, WDFY1, UBE2E1, DAXX, RPL36A, C17orf67, SMAP2, BTD, SH3BGRL3, EIF2B5, RPL15, SDR39U1, DUSP19, MEIS1, PIERCE1, CLK2, TBPL1, NIT1, LRPPRC, CCDC88A, SNAPC3, THAP12, RHOBTB2, RACGAP1, TAF13,
AGPS, BRD3, ZNF551, BRPF1, RANBP9, COQ5, FOXO3, PRORP, BLOC1S1, G2E3, RBAK-RBAKDN, HCFC1, NRDE2, LMTK2, FARS2, TIGD4, CC2D1B, KSR1, FAM193A, ZNF234, TTC3, MRPL35, ZSCAN32, PSMB9, CPEB3,
GRWD1, CENPU, ZNF268, GTF2H3, KATNB1, SLCO5A1, ZNF224, PKMYT1, NKIRAS1, ETNK1, KLRG1, UQCRQ, SIX5, TAF6, POLR2B, ANKIB1, ARMC9, ZNF184, NES, PNISR, NUP62, ZNF485, ZDHHC20, ZEB1, MORC4,
RPS26, NDUFC2-KCTD14, DOHH, MON1A, HARS1, TRIM41, NET1, ZNF514, RTEL1-TNFRSF6B, PEX13, WDR55, OAZ1, PDCD4, ENTREP3, PHB2, SELENOH, ZC3H6, DDX19A, DDB1, ZNF565, CDCA3, CTNNBL1, ZNF589, SDC1, NDUFS2,
SELENOW, TBC1D5, RDH14, CTNS, E2F6, RMP64, SUSD4, ZKSCAN5, MTTP, RPL11, S100PBP, ANGEL1, DCUN1D5, SMPD3, USP30, PRADC1, ZUP1, DNAJB4, LSM10, MBTD1, COA3, WDR7, CCDC59, GNAO1, XPO4,
RABAC1, DSTYK, SMG7, U2SURP, DDAH1, DYNC1I2, JRK, MED16, SNX11, DCAKD, SHISA5, OGFOD2, CENPBD1P, RRP15, ZNF830, APAF1, CHD3, ENOX2, ESPN, ALDH9A1, HMCES, YME1L1, WDR89, TMEM214, RGS5,
AIMP2, UGGT1, KLHDC3, USP37, YARS1, H2BC4, SLC33A1, STRIP1, SLC25A32, CLDND1, RPL17, KRT18, NAB1, ZNHIT1, MTIF3, ANAPC11, GSK3B, CDC26, ZNF593, TRIP13, CWC25, MED13L, FBXO8, MAP4, GLT8D2,
PSMD3, UEVLD, AP1M1, C1orf159, WRAP73, RMDN3, AP4E1, AAK1, MCAM, POC1B, PDE3B, RPS19, APTX, SNRPA, POLE3, ZNF546, SNRPD1, TXNRD2, AIDA, EDC4, C4orf36, LONRF1, TBC1D13, PAXIP1, LIG1,
ARK2N, GPT2, AKT1S1, SLC39A7, AAR2, CHCT1, AP1B1, CRYBG1, MFAP3L, NUP160, RPS27A, B4GAT1, AKAP8, RPS4X, PRKRIP1, NFS1, ZNF283, THAP10, TAB1, EDF1, RPS6KA1, RPGRIP1L, PIGT, GASK1A, ZNF510,
UBAC1, ZNF155, CFAP96, ZCWPW1, ETFDH, CC2D2B, LRRC42, ICA1L, TMEM160, TYW3, RNF166, PUS10, MRPS15, POMT2, WDR36, CCPG1, COX11, IGHMBP2, SKP2, IGF2BP3, VPS53, APOM, ZNF625, ATF7-NPFF, ZNF212,
CAPS2, GANC, TRIM23, RALBP1, EI24, SHARPIN, BSG, HSPE1-MOB4, FBXL12, CEP89, MDH1, RXRB, SCAF11, CPSF3, PCLAF, NUP58, CLK3, TRIOBP, RND3, STMN3, RGMA, MBOAT7, ZNF331, DYNLT2B, TPRG1L,
ENAH, C1GALT1, CTNNB1, ZNF607, PDIA5, POP5, MAP3K10, TTBK2, ZNF32, EED, TBC1D30, ZNF287, PDXK, CACYBP, DAND5, NFIA, ZBTB40, KNTC1, CHRNA3, ATG3, HAUS6, PPRC1, HDAC1, MTRF1, UBA1,
TMX3, ZNF862, ERLEC1, NUDCD2, ATXN2, NUBP1, RPAP3, ZNF16, PABPN1, CIAO3, USP42, E2F2, KPNA3, FOXO4, TIMM21, AP4B1, VPS26B, NICN1, SLC24A3, TEAD4, PAXX, UBE3C, ADAM22, MIDN, KLHL23,
EME2, TMEM41A, LIN54, FNDC3B, KAT6B, HSCB, SCRN2, TNFAIP8, PSMB1, TPD52, DTWD1, APBB2, XTBD1, PDE6D, DPH3, DPY19L3, UBXN4, MVB12A, CSRNP3, WDR83OS, CAMTA2, COX5A, ODAD4, SNX27, TMEM129,
CABLES1, SLC49A4, IZUMO1, ZNF615, ARPP19, NPTX2, CREM, MAP3K20, FBXW7, DEPDC7, PPM1B, STK25, TBC1D10B, DDX54, ZNF425, SLC39A3, PTMA, GNAL, POLR1H, ATRAID, BAG6, MRPL42, RPL17-C18orf32, ITGA7, NDUFC2,
USE1, AP2S1, C19orf12, SKIC2, SPACA9, GAPDH, NME1, MRPS35, LYST, SSBP1, WDR75, LOC441493, MIB2, STK10, CCDC18, ACAP3, CIC, TEX19, PAK1, KIF14, TRIM16L, STX16-NPEPL1, CCNC, ST7, MTUS1,
REEP4, GNB2, IRF3, CCDC150, TSNAX-DISC1, TRMT2A, UBP1, FKBP8, XYLB, PLXNB3, TNPO2, ABCC5, PIK3R3, ATP5F1C, TOMM6, YBEY, COX7C, TRMT10C, PUM2, RNF168, GIN1, ZDHHC2, CELF4, SOX13, STAT6,
C8orf48, RAB5C, ZNF557, NCAPG2, FXR1, WDR62, ZNF581, THYN1, SNAP29, PSMA5, IZUMO4, ASH1L, NR4A2, DCDC2, RPL26, CASZ1, KAT6A, DMKN, LUZP1, GLYR1, IK, KCNH8, DNAJC28, UQCC4, GTF2F1,
ZSCAN30, GPATCH4, SHOC2, BAZ2A, CRYZ, SFXN5, ABRAXAS1, TOMM40, FH, SLC35A3, PNPLA6, FIRRM, LRRC59, VAMP7, OSBPL9, PABPC1, ZSCAN22, EFCAB11, HSD11B1L, MCTP2, SLC12A6, UCP2, ELOVL6, INTS14, PTGES3L,
ZNF865, UTP11, MRPL34, SDHB, CRYZL1, COPE, ALDH6A1, CFAP99, RRBP1, PLEC, SLC35F5, DBT, DOP1A, MCRIP2, IPPK, ABCB7, FBXW9, TTYH2, NOL9, MARCHF8, DYRK1B, PHPT1, ZSWIM8, CEPT1, C9orf78,
TM9SF2, CALR, HTD2, ZNF583, CARF, COX15, JMJD1C, LARS2, FANCA, PHF11, CAP1, BCAP29, SLC25A53, MRPL21, NTAN1, ADPGK, CDCA4, BCAT2, GTSE1, INTS10, SFSWAP, MRPL57, TBX6, ARID1B, GON4L,
RAB6A, MAN2B1, ZC3HC1, DEAF1, ZMAT5, C19orf44, WBP1L, ERI2, ATG4C, RPL24, ZNF879, CLINT1, RPL22L1, MTR, DTX1, PROCA1, ARF6, RTCA, LSG1, FYTTD1, DNAJC17, PAF1, GDAP1, PIGL, GLRX5,
BOD1, ZNF449, CUTC, SLC24A1, ZNF691, PEF1, RPS25, H3-3A, STARD10, MYO5A, SOX6, SRPRB, OLFML2B, SF3B3, STAM, CCDC146, ZSWIM9, CYFIP1, PARP2, FNBP1, ERP44, PPP1R2, DDOST, EXD2, ZNF585A,
ZBTB10, SUGT1, SDF4, EDEM2, ZNF777, NELFB, TCF4, GATAD2A, HOMER1, NPR3, RNF4, SYVN1, TASOR2, ZCCHC4, FOXP4, HSBP1, SLC9A6, SNAPIN, IARS1, RGMB, KIF6, GOSR1, GEMIN8, SPAG7, VWA7,
RBM22, PCLO, TMEM79, ZNF26, LZIC, STAT3, STOML2, TMEM231, NUDCD1, PRKAB1, CCNY, POLR3B, TRIM28, KCNN3, WASHC5, DCTN2, DAP3, WDR59, TACR1, GREB1L, MPHOSPH8, ZNF302, MED15, SPEF1, PCM1,
MYNN, GOT1, PRUNE1, SLC9B1, EMC3, HEMK2, ZSCAN5A, AKIRIN2, MTPN, ATP13A2, SPAG8, RAVER1, SEPSECS, PMAIP1, AMER1, STN1, ZNF189, PPP2R2D, NFXL1, DPH2, RABGEF1, RTN4IP1, CDK19, ZNF8, ARFGEF2,
PGD, THOC6, HSPA13, ZNF623, SEC31A, GALM, RPS3, CAPN10, KLK10, ADAP2, CYP1B1, EHHADH, LRCH4, SPTBN1, BRWD1, C17orf100, CSTF2T, XPOT, CBR4, TOX4, CBX6, TMEM121B, BBS9, BIVM, NGF,
SNRNP70, MSH3, RPF2, ITCH, EIF2S2, OSBPL1A, COX6B1, BAIAP2, EXOC5, IMMP1L, INTS4, RBFOX3, ZNF697, TLK1, MRPS23, CEP57L1, MRPL47, MFAP3, NR1H2, DYNLL1, WDR74, ARHGAP1, FANCB, HINT3, SNRNP48,
REXO2, KIAA1328, MRPL39, NRDC, ZNF136, SCAMP4, TUBB2B, POLH, CCP110, GNAI2, NDUFA3, ZSCAN25, FADS1, FXYD2, TCF3, ZNF768, CNNM2, SAAL1, CCDC102B, DPM2, FANCD2, KRR1, FAM20B, P2RX2, FAM156A,
MRPS14, KNL1, PABIR3, NFIC, GRIK3, LY6G5C, CCDC34, UBA2, USP12, SRP68, ZSWIM7, EMC8, MTDH, SLC12A9, HNRNPD, PPP1R7, SENP3-EIF4A1, EGR1, MICALL1, AP2B1, SEC24C, ADGRF3, MYL6B, AFF4, COL25A1,
DNAJB2, MDC1, FGFR1OP2, TIMM13, ZBTB25, DNAH2, PLPP3, ZSCAN12, SNRPA1, DNM1L, TSLIG2, GUSB, KCNA2, YARS2, PRKACA, ZMYM1, SRSF1, KNSTRN, NR2F2, FAM24B, CCT3, TSTD2, CENPW, ATN1, RTL9,
DPM3, ISLR2, INO80, ZNF526, PDCD6IP, TMEM121, SWI5, P2RX6, ABCC10, IDH3B, NSA2, TMEM59L, WDR81, CARHSP1, PDXDC1, C6orf136, TBL3, MACF1, SYN1, ZFAND4, DCDC2B, MAN2C1, ERC2, AMACR, WWTR1,
SMIM8, NDUFB7, HPS4, VMA12, RBM5, TTF2, GSTO1, ADORA2A, MYO3A, SLC44A1, ZNF335, ECE2, TIMM17B, PRKRA, MRPL4, CALM3, PTPRO, UBE2G1, LYRM7, MRPS33, ATF6, MRPS34, SNX1, SLC38A7, STRAP,
NSMCE2, LSR, SLC19A1, PLK1, CDK8, PSME3IP1, NFE2L2, COMMD2, KIAA0586, HDHD5, PIMREG, ERCC5, NOL10, GFM1, USP39, HBP1, BCO1, CYB5D1, NPTX1, CCDC122, RPL7A, AGAP1, SBK1, ENY2, TRAPPC10,
LHFPL6, PRMT5, TFCP2, DGCR8, NR6A1, CREB3L4, BANP, HDAC2, GDF9, TACC3, KDM4A, HMGN1, SERBP1, STUM, MANBAL, RBBP5, KRABD4, RASSF1, DDX51, NCBP1, ERBIN, NAP1L3, SNAP25, FBXL9P, CCDC28A,
DGAT1, RERE, SNRNP40, ZNF470, GPS1, TTLL4, TRIM33, STX4, CDIN1, IGF2R, ZCCHC24, MSX1, CAPN14, CCNT2, INO80B, ID1, COPS2, MCOLN1, TAOK1, PI4KA, RPL5, FTSJ1, DNMT1, SH3BGRL2, FAM13B,
MPI, NUDC, ABT1, RIMOC1, RPS23, TPR, TSPAN31, VPS4B, ZNF548, ERAL1, GPR137, VPS41, RAD51, CCT6A, WDR83, STAT2, KIAA1143, RNF187, ZNF205, TPM3, PGAM5, EML2, SF3B5, KLHL21, LRRC8A,
RPL36, RAB29, GEMIN4, AKAP5, EXOSC2, AP2M1, FBXO31, ATP11C, TMEM74, STARD3, MSX2, PTMS, CD99L2, FAM114A2, SLC25A10, DDX41, DET1, EMSY, PLAGL2, NUP133, QRICH1, TLCD3B, KLF4, PDCD10, EIF5,
LRGUK, NDUFS3, RNF126, CHD4, RRM2B, WASHC3, CRKL, CEP170, RPL7L1, NEK1, PLEKHA1, USP31, ZDHHC24, SERTAD3, VCF1, GAMT, UBIAD1, CENPV, TDG, EIF4E, FAM131A, CDK5RAP2, MIMS1, TAFAZZIN, PIH1D1,
KCTD20, GSTCD, TPRA1, FGD6, RIBC1, HUS1, PPP4R3A, TMEM87B, ZFP82, RNF121, MPHOSPH10, KRTCAP2, PIGO, KIF20A, STAU1, FBH1, GLO1, CDIP1, AP1S3, TTC23L, COX10, CCDC121, UBE2V1, MSRB1, SKIC3,
BHLHA15, COX8A, SAMD13, AKT2, STK33, BCLAF1, BTBD1, SEM1, OXLD1, ZBTB11, ZNF134, ACTR8, RPS29, OMA1, S100A10, BOC, ZNF420, AIRIM, U2AF1L4, ATP2B4, NAPB, HMMR, CCDC91, CDK10, PPCDC,
VPS45, ZNF354A, HAPLN1, CHMP2A, PTPN12, UBE2F, ATP9B, GCC2, MAP3K8, MMACHC, UBE2D4, SF3A1, C2CD3, METTL18, ZNF317, TUBGCP5, B4GALT7, SPHK2, AAGAB, MED11, ZNF333, SPRING, USP19, TAF9, IFT80,
DPY30, EVA1C, TFG, DSE, TJP2, RNF207, PFDN2, SPATA33, NOB1, OSBPL11, C2orf76, RB1, CDCA5, ITPR1, LIN9, SURF2, PABIR2, NDUFAF1, SLC9A1, UFSP2, MAST4, NOSIP, TRMT11, BAX, BDNF,
ZBTB1, CHAC2, DDN, ZNF587, PPP1R13L, TPRN, HOXC5, DNASE1L1, GMFB, AHSA2P, XRN2, PTRHD1, CC2D1A, CEBPA, PCID2, SLC4A2, EP300, MIS12, SPRYD4, METTL2A, TPD52L2, NDUFAF2, CATSPERG, MORN4, RAP1GDS1,
KIAA0319L, LBR, POC1A, RCOR1, ZNF787, SEC61B, HIF1AN, LGALS1, CWC22, BICRA, SLCO3A1, PYGO1, PICK1, RNF34, MADCAM1, KLC2, ERI3, RPL38, EIF2B4, KCNK1, NBL1, ZNF714, PMPCA, STX10, MRPL55,
RNASEK-C17orf49, ZFR, SUCO, TIMM8A, WDR87, MANSC1, DEGS1, VIPAS39, LIN52, PUS1, EIF4A2, ADPRHL1, MRM1, PCGF6, AHSA1, C17orf113, CCDC22, TAFA2, POLG2, PLD3, ZNF473, HEXIM1, AMN1, TCOF1, SREK1,
RAB3GAP1, DRAM2, DPP8, MAGEF1, PANK2, RAB13, HDGF, PMVK, RIC8B, EEF1E1-BLOC1S5, CENPX, MTX3, LCP1, MTHFD1L, PTBP1, CDKN2AIP, ZNF341, UBE2R2, DYM, ACP6, CBX4, AMMECR1L, PSMC4, PAK4, TATDN3,
ALYREF, RPS6KB2, ATG7, ZNF487, LRRC47, SRCIN1, VTI1B, AMPD3, CCDC169, SLC50A1, TGDS, PTPMT1, GATA6, ELP6, PRR13, PNKD, RFC3, ENDOV, FOXA1, CMC4, PAK1IP1, CASC3, SDHD, EOLA2, TPGS1,
SLC25A28, TPM4, VPS11, ALOX12B, UBFD1, TBC1D19, THBS4, GPRASP2, PXT1, VBP1, ZBED6, SBNO1, SEH1L, ZNF48, MTIF2, RNASEH2C, APLF, VAT1, MPC2, AIP, ZNF430, C16orf95, YBX3, PPP1R3D, TRAP1,
ZNF326, WRN, KIAA1191, PLK4, POLR2L, NSL1, CHFR, ZFPL1, ATAD3B, WDR25, HOXB13, RING1, EEF1G, MASTL, GNE, EEF1AKMT4, TIMM8B, EXOSC6, CFAP74, LLGL1, IQGAP2, ANKLE2, DHX29, ZNF324B, GALC,
SYNJ2BP, GOLIM4, THAP6, TYK2, DYNLRB1, RAB31, MOSPD1, DPP3, STX16, RAB1B, ANKRD16, ZBTB8B, ZNF568, SDHAF1, TMEM11, ZNF33A, MCM4, RBM25, RGS9BP, CIP2A, FAM8A1, SEPHS1, ZNF146, ZNF394, SND1,
ZFC3H1, MED30, TRIM2, TSNARE1, ESF1, POP7, UFC1, NRSN2, DDX21, UBB, PBK, VMA22, RAB8B, TAS1R1, FLOT2, SESN1, DIAPH1, SLC35B4, TOR1AIP1, CNTRL, CLUH, PKM, MBNL1, IP6K2, NME3,
EYA1, CSPG4, COQ8B, ARIH1, IQCK, ZMPSTE24, PRMT6, SLC1A3, PPME1, DYNC2LI1, RNPS1, ZNF280C, LRRC27, METTL17, MAPKAPK3, FADS2, CCDC43, FHOD1, DLL3, ODAD2, SP4, ZNRD2, EZR, POMK, LAMTOR2,
C18orf21, EIF3K, RPS6, UQCRC2, CACTIN, TRIB3, BMI1, ARHGAP28, HSPD1, ZNF300, RNF44, CELSR3, NCAPH2, ATP5PO, CYB561A3, USP11, CCDC25, KATNBL1, VTI1A, SNX8, DCP1A, ZCCHC8, PSMD13, DPCD, VPS33A,
C17orf75, WBP4, HES4, MATCAP2, ZNF674, HNRNPF, RBSN, MCM3, WDR82, SPG7, ZNF773, NUDCD3, TMEM167A, ZNF280D, ELAC1, L3HYPDH, ENKD1, SNX17, COG7, THSD1, NEDD8-MDP1, BLOC1S5-TXNDC5, AGBL4, NDST1, C1orf174,
XPO6, CILK1, TMC5, ZNF17, BRMS1, LPP, PSMD2, PLEKHG4, TMEM150A, KMT5C, DDX25, ATF7IP, CDK17, TRIM4, DAZAP1, BNIP2, TTC27, SOWAHC, DGKE, ATP5MC1, IGF2BP2, IQCE, PSMD8, ADSL, TBCD,
ANKFY1, CLP1, DCAF17, FIZ1, PSMD4, GORASP2, PRKAA2, GLA, C22orf39, TBC1D2B, TXNDC9, NEURL2, SAFB2, GFRA2, FAM133B, RBM48, ZNF274, CFAP20, TAF11, RCAN1, PPP2R5B, NCLN, PRPF38B, MYORG, EDEM3,
FURIN, HMOX2, SRPRA, FKBP14, ACLY, MIS18A, PSD, COX19, FBXL15, PEAK1, FLCN, HGH1, CSK, TOMM20, CNTNAP2, ZNF419, SH3GL2, ATP5F1E, C9orf43, THUMPD1, TAF8, ADAT2, MAPK7, DGKZ, NAGPA,
ZNF571, DCLRE1B, DDX52, ATP6V0D1, MRPS26, SPRYD3, CYB5R1, VAMP2, SSNA1, PGM2L1, ZFAND6, ANK3, EXOC7, COG2, FAM218A, DDA1, TACO1, PIK3IP1, TXNDC5, GINS1, SHANK2, PYCR2, TFPT, SYNGR4, PMPCB,
SCYL3, CDKN1A, IGBP1, SIRT5, MCM10, NDUFA2, OAZ2, CAPZA1, ARHGEF6, TMEM208, SHPK, RIMS2, RALGAPA2, NFATC2IP, WIZ, TMEM102, NAV1, BCL3, RPUSD1, F11R, R3HCC1, FOXRED1, LEO1, MTMR9, SLC35B1,
BET1, C4orf46, S100A2, DNLZ, USP3, RPRD2, DNM3, ZNF337, GSTZ1, CDC42SE1, PACSIN2, PHF23, GTF2E2, POLK, LETM1, MRTO4, SEC22B, UBXN7, MXI1, CENPS, VPS54, BUB1, CEP350, SUMO1, ILDR2,
PER1, RELL2, RSPH3, MRPL52, DNMBP, C11orf68, AKR1A1, ARL1, NGFR, CERT1, CALCOCO2, PRR3, SEC23B, ADD3, TECPR2, SLC25A16, CNOT4, KNOP1, MAGOH, USP40, ZNF200, AARSD1, ALG3, CCM2, AFG2B,
ZDHHC21, MTPAP, SRRD, SCFD1, CCNE2, ZNF384, SGF29, HNRNPH2, PRDM15, CFAP298-TCP10L, FOXA3, UBA52, DDX5, CASTOR2, VPS37A, KLC1, FYRD1, NUP153, NCOA3, TOM1L2, TMEM59, GCLC, DHFR, CCDC12, PCSK2,
NUP43, TERF2, DHDDS, STXBP4, SYNCRIP, YTHDF3, HCFC2, FAM222A, RPA3, INCENP, KLHL24, CDC37L1, FAAP24, MGRN1, EIF4G2, SAP130, PARD3B, LYRM4, MC1R, SRSF8, SMC5, BAHCC1, CLIP1, RTF2, CCDC163,
PSMA2, ATG101, ZNF292, TIGD6, PCSK5, SMIM30, PSMB4, TRAF7, GPKOW, NEURL1B, ZNF782, ALG12, ZNF649, ZNF304, ALG1, FARSA, HOXA1, EPHB4, ZNF625-ZNF20, ARFGAP2, ESYT1, CLPX, UFD1, GTF2I, GMPPA,
NUP88, ANKRD11, OSTM1, CEP95, TMUB1, ZNF10, HIPK1, SGO1, L3MBTL1, ZNF180, TYW1, FHL3, GADD45B, RPRM, RPL23A, DDX42, AMD1, ZHX1, ANAPC5, TMEM115, HEATR1, VWA8, COMT, VPS29, FAM216A,
ABI1, TLX1, HACD2, NEDD8, PELI1, CHCHD1, POLR3K, UBE4B, RAD1, JKAMP, CSNK2B, UBALD1, PRKDC, BORCS8, PLXNA2, SLC8A2, USP15, GPR3, EMG1, LPXN, LAMC1, CLDN12, RSBN1, KHDRBS3, SOBP,
ECH1, THRAP3, SH2D6, PURG, AGL, NOC2L, DZIP3, TOE1, C1orf105, DARS2, SLC3A2, FXYD6, ADAM17, DNAJC27, KRAS, POLR2A, HOXA13, GMEB2, ELOVL1, HSD17B14, VPS51, CD164, TMBIM6, CREBL2, ZNF211,
KRABD3, MRPL49, SRSF11, DBP, TFEB, TMEM267, SPAG9, EIF1, SLC39A9, BDP1, LGR5, NKAPD1, ZNF79, RHOA, NDUFS7, MFAP1, HMGA2, PCBP4, TRIP4, ALDH3A2, TSPAN3, ZNF213, CUEDC2, ZNF391, SLC9D1,
NR4A3, RAB7A, NPIPB2, AAMDC, ARVCF, FHL1, SLC12A5, PLD1, TIMM9, FXYD5, GAB1, BMAL2, SKIDA1, DRG2, TJP3, NDUFAF3, SARAF, CDCA8, ARGLU1, REL, ENTREP1, FLVCR1, SQSTM1, ZRANB3, SEPTIN2,
ARFGAP1, ARL8B, TUBGCP3, NUP35, BSN, UNC13B, SRGAP3, GMCL1, OPTN, BTF3L4, KIAA1586, CCN1, SUZ12, UBE3D, SETD5, USP48, ATAD3A, ALS2, ASB7, KIF26A, NFE2L3, NEFL, COA7, MAPDA, BCKDK,
RBL2, ZBTB41, MPP2, MTNR1A, NUCB1, TBCB, STAT1, ZSCAN20, DENND4C, N4BP2L1, EPDR1, TUT1, COG1, CELF1, NIN, GK5, RNASEH2B, SLC25A23, KCTD21, CHMP7, TMEM67, ELOA, PSMA1, ZNF30, LTO1,
LRIG3, USPL1, GPR137C, ITGAE, ZNF524, ZNHIT6, ZMYM3, ZNF41, SMC1A, WDPCP, ZNF71, PANK3, NDE1, CEP104, VLDLR, CDCA2, EIF6, LNPEP, WDR90, TMEM9, SEZ6L2, ZNF398, ZFP69B, TOMM40L, NUDT13,
SLC1A4, G6PC3, HAUS3, NXPH1, FAM162A, TRMT112, B3GALT6, SMG5, RPS15A, MAMSTR, POLRMT, TRIM44, SPCS2, SEC13, PSD3, PCDH9, SEL1L, CLHC1, KPNB1, FAM177A1, MCAT, BUD31, TIMM29, PCMT1, RAP2A,
DUS3L, SHOX2, ZNF175, KBTBD4, ATP8B2, PUM1, ZGPAT, SRSF9, VCPIP1, ZFYVE28, LEMD2, MAPK9, BORCS7-ASMT, HSP90AA1, PRR4, CLCN2, SYNM, SNX25, SLC11A2, PCNX4, CDKAL1, SLC25A45, LSM7, SNX16, CCDC77,
LMF1, EMC10, SERINC4, MTG1, GPR108, UBE2I, FANCI, AK2, RETSAT, ADAT1, RAB11FIP3, SPAST, DCTD, ZNF586, RPAP1, GPSM3, USP32, PPIA, INVS, ACAD8, NUCKS1, SIRT6, CNOT7, TJAP1, TVP23C,
BCS1L, SGSM2, FAM222B, DYRK3, WASF1, ZC3H10, KDM6B, NR3C1, NPC2, ZNF19, SIKE1, CYTH1, CHEK2, POP4, ZNF776, LAMB2, MBD5, PTPRF, CETN3, TULP4, TRIM39, ZFYVE19, CNOT6L, YIPF6, MAF1,
CNPY4, SOX8, NDUFC1, EPC2, MTMR1, ICE2, CTDP1, ZNF786, FOXN2, SMARCAL1, CDNF, KAT5, IPO11, THG1L, MAEA, UBL7, MTRR, FAM76A, SCAF1, MAP1LC3B, TUBA1B, MAP3K4, SHLD2, RO60, WASHC4,
ZNF513, NARS1, TSLIG3B, ELOVL5, GARNL3, THOP1, RUFY3, IGFL4, C2CD2L, PASK, CCDC157, TP53I3, CYBC1, GPAM, RAB40C, CSNK2A1, CNBP, PRPSAP1, ATP6V0C, C16orf86, TRAPPC13, POLR2I, JUND, HOXB6, MITF,
SYAP1, TBC1D17, SLC25A44, PSMA3, NR2F1, IFNAR2, ZNF354B, PLPBP, NOTCH2NLA, TMEM135, ELAVL1, HAGH, PPP1R8, SEPTIN8, VOPP1, HELLS, ZYG11A, NFKBIL1, RPS6KA4, WDR24, EEF2KMT, ISY1, PRKN, FASTK, ITGB3BP,
NBPF1, MYCL, LRRC63, ZNF202, MRPL17, NOS3, C1orf53, SLC20A2, BHLHE40, CHMP1B, HDAC4, KMT2E, NUS1, LMNB2, RNF220, ZFP14, GLRX3, KIF15, SHBG, TANGO6, MAP3K21, SLC37A3, AHCYL2, SLC35E1, PFDN4,
EID2B, FLOT1, ERVK3-1, RPL6, DUSP16, GAPVD1, FANCC, LMF2, TRAK2, RWDD1, FOXJ2, NLN, ZNF142, RLIG1, ANKRD13C, PSMD6, RPL13, PIPOX, INTS5, TBC1D15, LPGAT1, ANXA4, STX12, SLC25A19, DOK4,
OS9, SNX3, ZNF143, KITLG, TFDP1, ZNF577, MRPS25, MCOLN3, TSACC, ZFP28, C19orf81, ANO8, AKAP3, FBXO15, GFUS, ARMCX4, PCK2, FAM135A, PSRC1, DGLUCY, UTP3, ZNF561, TRAPPC2, FOXRED2, C2orf42
